GO term: mitotic cohesin complex
Species: Rattus norvegicus
Database: Gene Ontology annotations
Description: A cohesin complex that mediates sister chromatid cohesion during mitosis; has a subunit composition distinct from that of the meiotic cohesin complex.
Identifier: GO:0030892
Parent terms: is a cohesin complex
Aspect: cellular component
Evidence codes: IBA biological aspect of ancestor; IEA electronic annotation; ISO sequence orthology

Genes annotated directly (6):
- Sgo2 (shugoshin 2): part of, IBA; ISO
- Sgo1 (shugoshin 1): part of, IBA
- Smc3 (structural maintenance of chromosomes 3): part of, IBA; ISO
- Stag2 (STAG2 cohesin complex component): part of, ISO
- Rad21 (RAD21 cohesin complex component): part of, IEA; ISO
- Smc1a (structural maintenance of chromosomes 1A): part of, ISO

Shown not to apply (1):
- Ddx11 (DEAD/H-box helicase 11): located in, ISO
